Hottentotta franzwerneri: curated Gene Ontology annotations
Source: UniProt-GOA
Evidence codes: EXP inferred from experiment

extracellular region (cellular component, GO:0005576)
- P0DXZ7 (Omega-buthitoxin-Hf1a): located in, EXP PMID:38731963
